Gene set: Splenic Red Pulp Stromal Cell - Spleen
Species: Homo sapiens
Database: Enrichr library HuBMAP ASCTplusB augmented 2022
Set type: marker genes of a cell type
Resource: https://hubmapconsortium.github.io/ccf-asct-reporter/

Genes (103):
IFIH1 SH2B3 SPART CD99L2 SLC25A43 LPCAT1 MXD1 NOTCH2 TMEM141 UMAD1 SLC31A2 NUDT16 IL6 ABHD5 IL15RA PLEKHO2 LPGAT1 SQOR CD48 CTSC ZMYM1 IKBIP OSTM1 NFIL3 APOL3
ZNF41 STX7 RECQL NOD2 MTM1 FAS ARHGAP17 ENDOD1 OSGIN2 C11orf24 PDXK PRNP GNS BACH1 CGAS C1QC NADK OGFRL1 TNFRSF10A TANGO2 CD5L RALB ZBTB38 YPEL2 GPR132
SLC27A3 ZNF672 C6orf47 CD274 KIAA0040 ZSCAN9 ACSL1 PPM1M NINJ1 TPK1 GADD45B ADAM8 APH1B IRAK2 CXCL12 BIRC3 VAMP3 PIGV ZC3H12A IL10RA TNFRSF10B FARP2 B4GALT4 SLFN12 CFLAR
CREBL2 CEBPG NFKBIE ZNF343 ARHGAP31 GORASP1 GALC KLHL5 CEACAM21 CASP9 ZNF641 MLKL WDFY1 HLA-C IL4R PSEN1 TMBIM1 TMEM184C RAB29 ST3GAL5 UROS ICAM1 TMEM140 EPOR TGFBR2
LYVE1 NEDD9 CD46
